Organism: Rattus norvegicus
Source: Gene Ontology annotations
Aspect: biological process
Evidence codes: IBA biological aspect of ancestor; IDA direct assay; IEA electronic annotation; ISO sequence orthology

Genes annotated directly (9):
- Acly (ATP citrate lyase): involved in, IDA PMID:18062843; IDA PMID:5820645
- Acaca: involved in, ISO
- Cs (citrate synthase): involved in, IDA PMID:818082
- Fasn (fatty acid synthase): involved in, IDA PMID:18062843
- Hmgcs1 (3-hydroxy-3-methylglutaryl-CoA synthase 1): involved in, IEA; IBA
- Acacb: involved in, IEA; ISO
- Acaa2: involved in, IDA PMID:16476568
- Acot12 (acyl-CoA thioesterase 12): acts upstream of or within, ISO | involved in, IBA
- Hmgcs2 (3-hydroxy-3-methylglutaryl-CoA synthase 2): involved in, IEA; IBA; ISO

Further genes annotated to more specific terms (23):
- Hmgcr (3-hydroxy-3-methylglutaryl-CoA reductase)
- Nudt8 (nudix hydrolase 8)
- Dlat (dihydrolipoamide S-acetyltransferase)
- Dip2a (Dip2 acetate--CoA ligase A)
- Acat1
- Nme1 (NME/NM23 nucleoside diphosphate kinase 1)
- Ppcs (phosphopantothenoylcysteine synthetase)
- Mvd (mevalonate diphosphate decarboxylase)
- Mvk (mevalonate kinase)
- Pdha2 (pyruvate dehydrogenase E1 subunit alpha 2)
- Mpc1 (mitochondrial pyruvate carrier 1)
- Acat2
- Pdk4 (pyruvate dehydrogenase kinase 4)
- Pdha1 (pyruvate dehydrogenase E1 subunit alpha 1)
- Pdhx (pyruvate dehydrogenase complex, component X)
- Dld (dihydrolipoamide dehydrogenase)
- Mpc2 (mitochondrial pyruvate carrier 2)
- Nudt7 (nudix hydrolase 7)
- Pmvk (phosphomevalonate kinase)
- Acss1 (acyl-CoA synthetase short-chain family member 1)
- Acss2 (acyl-CoA synthetase short-chain family member 2)
- Pdhb (pyruvate dehydrogenase E1 subunit beta)
- Mlycd (malonyl-CoA decarboxylase)

GO term: acetyl-CoA metabolic process
The chemical reactions and pathways involving acetyl-CoA, a derivative of coenzyme A in which the sulfhydryl group is acetylated; it is a metabolite derived from several pathways (e.g. glycolysis, fatty acid oxidation, amino-acid catabolism) and is further metabolized by the tricarboxylic acid cycle. It is a key intermediate in lipid and terpenoid biosynthesis.
Identifier: GO:0006084
Synonyms: acetyl coenzyme A metabolic process; acetyl coenzyme A metabolism; acetyl-CoA metabolism
Parent terms: is a acyl-CoA metabolic process
Child terms with annotated genes: acetyl-CoA biosynthetic process (16); isopentenyl diphosphate biosynthetic process, mevalonate pathway (6); acetyl-CoA catabolic process (4)
